microRNA set: Toxic Epidermal Necrolysis
Species: Homo sapiens
Database: miEAA, HMDD precursor

microRNAs (1):
hsa-mir-18a
